histone H4K16 acetyltransferase activity
Candida tropicalis MYA-3404, Gene Ontology annotations

Catalysis of the reaction: acetyl-CoA + histone H4 L-lysine (position 16) = CoA + histone H4 N6-acetyl-L-lysine (position 16). This reaction represents the addition of an acetyl group to the lysine at position 16 of histone H4.

Identifier: GO:0046972
Synonyms: histone acetylase activity (H4-K16 specific); histone acetyltransferase activity (H4-K16 specific); histone lysine acetyltransferase activity (H4-K16 specific)
Parent terms: is a histone H4 acetyltransferase activity
Aspect: molecular function
Evidence codes: IEA electronic annotation

Genes annotated directly (2):
- ESA1 (NuA4 histone acetyltransferase complex catalytic subunit): enables, IEA
- SAS2 (Sas2p): enables, IEA
